Gene-disease associations from all sources, text mining included, DisGeNET
Organism: Homo sapiens

Paravalvular aortic regurgitation: VWF, ARIH1
Paravenous chorioretinal atrophy: CRB1
Paresis of extensor muscles of the big toe: GCH1, HSPB1, MFN2, HSPB8
Paresthesia, Distal: INS, PMP22
Parietal Foramina With Cleidocranial Dysplasia: MSX2
Parietal cortical atrophy: STUB1, SACS
Parietal hypometabolism in FDG PET: APOE, PSEN2, ERLIN2
Paris-Trousseau Thrombocytopenia: FLI1, FLII, MYH10
Parkinson's disease and parkinsonism: SLC6A3
Parkinson's disease psychosis: HTR2A, SKAP2
Parkinsonian tremor: LRP2, MCF2L
Parkinsonism or Parkinson's disease NOS: SNCA
Parkinsonism-Dystonia, Infantile: SLC6A3, AAVS1, TAF1, PRKRA, PINK1
Parosteal lipoma: LPP, HMGA2
Parotid Gland Adenocarcinoma: GABPA, NFE2L2
Parotid Gland Carcinoma: MKI67, TP53, MIB1
Parotid Gland Squamous Cell Carcinoma: PIK3CA, PIK3CB, PIK3CD, PIK3CG, PTEN
Parotid Gland Undifferentiated Carcinoma: COL17A1
Parotid oncocytoma: FLCN
Paroxysmal Atrial Tachycardia, CTCAE: SLC19A2
Paroxysmal atrial tachycardia: SLC19A2
Paroxysmal bursts of laughter: ATRX, GLI3, UBE3A, MBD5
Paroxysmal choreoathetosis: SLC2A1, SCN8A, ST3GAL5, PNKD, PRRT2
Paroxysmal drowsiness: HCRT
Paroxysmal lethargy: SLC2A1
Paroxysmal supraventricular tachycardia: BMP2, DES, TNNI3K, PRKAG2, TGFB1
Paroxysmal sympathetic hyperactivity: CLN3
Partial Fetal Alcohol Syndrome: ANK3, CAT, NOS1, RPS6KA1, BPIFA1
Partial IgA deficiency: JAK3
Partial Monosomy: CDKN2A, RAD51D
Partial abdominal muscle agenesis: COLEC11
Partial absence of cerebellar vermis: PIGN, PACS1
Partial absence of foot: GLI3
Partial absence of toe: NOTCH2
Partial adenosine deaminase deficiency: ADA, PKIG
Partial androgen resistance: AR
Partial defect of atrioventricular canal: GATA4, GATA6, NR2F2, CRELD1
Partial development of the penile shaft: TSPYL1
Partial diabetes insipidus: AVP
Partial duplication of the distal phalanx of the 2nd finger: FGFR2, TWIST1
